# decreased nucleosome occupancy at long terminal repeat

Organism: Schizosaccharomyces pombe
Source: PomBase single-locus phenotype annotations

A cellular process phenotype observed in the vegetative growth phase of the life cycle in which nucleosome occupancy is lower than normal at long terminal repeat (LTR) regions. Nucleosome occupancy measures the tendency for DNA in a given region to be packaged into nucleosomes.

Genes whose perturbation gives this phenotype (2):
- bqt4 (integral nuclear inner membrane protein Bqt4): bqt4delta (deletion, Other) PMID:25798942
- cbp1 (ARS-binding protein Cbp1): cbp1delta (deletion, Other) PMID:30155942

Identifier: FYPO:0005932
Synonyms: decreased nucleosome occupancy at long terminal repeat during vegetative growth; decreased nucleosome occupancy at LTR; decreased nucleosome occupancy in long terminal repeat; reduced nucleosome occupancy at long terminal repeat
Parent terms: is a decreased nucleosome occupancy
